Gene set: Exercise induced anaphylaxis
Species: Homo sapiens
Database: Enrichr library Rare Diseases AutoRIF ARCHS4 Predictions
Set type: genes associated with a disease
Resource: https://amp.pharm.mssm.edu/geneshot/

Genes (200):
ORM2, CYP27A1, AFM, KIAA2013, SEPHS2, USF2, ACSM5, SERPINA1, SEMA4G, BAG6, ISY1-RAB43, INF2, OTC, TMEM127, C2, F5, DNM2, ATXN7L3, TMBIM1, GRAMD1A, ITIH3, PRKCD, TPCN1, SERPIND1, EPHX1,
SLC2A2, SLC38A3, PROC, SLC39A14, TAOK2, USP19, EFHD2, MOGS, CIC, PPP1R12C, PLEKHM2, FGG, C4B, CLASRP, IL13RA1, CLCN7, PLG, HGFAC, GAA, GRAMD4, TOM1, ITIH1, ASGR2, SERPINA5, ATXN2L,
RP5-966M1.6, RXRA, WDR81, SBNO2, SLC5A9, CYP4F2, MGRN1, MGAT4B, A2M, ALDH4A1, TMEM259, FCGRT, G6PC1, GLUD1, CFB, TNIP1, APH1A, MST1P2, CPB2, FGL1, ARHGEF2, CAPN15, ANAPC2, AGFG2, SLC38A10,
ITIH4, ENGASE, GJB1, PPP6R1, APOC1, OGFR, TBC1D2B, SBF1, GRINA, BCL3, PRODH2, PARP10, KHNYN, CHMP4B, FABP1, SLC22A1, MYO9B, UPF1, TF, F2, ACADVL, C8B, RRBP1, FBRS, OAF,
ORM1, F11, ASL, HPN, SERPINF2, MBL2, SUN2, SELENOP, MAP3K11, MINK1, PBX2, AGXT, PPP6R2, MAT1A, MGAT1, TNFRSF14, CYP2C9, ADH6, GRN, PCK2, ZSWIM8, FGA, LAMP1, ZNF865, CFI,
PNPLA6, ITPK1, C8A, TMEM63B, CREB3L3, MAN2B1, MVP, MAPKAPK2, PAH, APOH, POR, SAA4, FGB, AGT, SLC66A2, KHK, FMO5, CIDEB, HNF4A, F7, HPR, SEC16B, RAB5C, SIRPA, SEPTIN9,
ARHGEF11, APOA5, APOC4-APOC2, ARAP1, FURIN, ARHGEF10L, ABCD1, VTN, ARG1, H6PD, NOP9, SDF4, PHRF1, CTDSP1, PCYT2, NUCB1, PCK1, FTCD, UGT2B7, ANPEP, GRK2, C4BPA, NR1H4, TCIRG1, GLYCTK,
NR1I2, AGPAT3, CYP2D6, ALB, GAK, RUSF1, CYP2C8, RTEL1, ITIH2, ATRN, HSD17B6, STAT6, UGT2B10, F9, ACAA1, C1RL, REXO1, AMBP, MST1, TGOLN2, C4A, CYP4F12, SERPINA11, HGD, TMEM176A
